GO term: antioxidant activity
Species: Pseudomonas aeruginosa PAO1
Database: Gene Ontology annotations
Description: Inhibition of the reactions brought about by dioxygen (O2) or peroxides. Usually the antioxidant is effective because it can itself be more easily oxidized than the substance protected. The term is often applied to components that can trap free radicals, thereby breaking the chain reaction that normally leads to extensive biological damage.
Identifier: GO:0016209
Parent terms: is a molecular_function
Child terms with annotated genes: glutathione-disulfide reductase (NADPH) activity (1); peroxidase activity (26); superoxide dismutase activity (2); thioredoxin-disulfide reductase (NADPH) activity (5)
Aspect: molecular function
Evidence codes: IEA electronic annotation

Genes annotated directly: enables, IEA (7):
- PA0848 (alkyl hydroperoxide reductase)
- PA0953 (thioredoxin)
- ahpC (alkyl hydroperoxide reductase)
- bcp (bacterioferritin comigratory protein)
- PA3529 (peroxidase)
- tpx (2-Cys peroxiredoxin)
- PA3450 (antioxidant protein)

Further genes annotated to more specific terms (26):
PA1287, katE, ahpF, sodB, PA0118, PA0838, sodA, ccmF, PA2826, snr1, PA2078, trxB2, gor, PA4371, ccpA, katA, trxB1, katB, PA0007, PA2077, osmC, PA4170, PA2765, ccmC, PA1940,
PA1941
